TRIOBP (Homo sapiens): relations recorded in curated interaction databases

TRIOBP interacts with ACE2 (BioGRID) [PMID 34709727]; ACTB (IntAct/BioGRID) [PMID 26496610]; AHCY (IntAct) [PMID 28877994]; ALDH1A3 (BioGRID) [PMID 33961781]; ANLN (IntAct/BioGRID) [PMID 26496610, 31586073]; APBB1 (IntAct) [PMID 24284412]; ATG16L1 (BioGRID) [PMID 30196744]; BAG6 (IntAct/BioGRID) [PMID 26496610]; BCAR1 (IntAct) [PMID 28007913]; BORCS6 (IntAct/BioGRID) [PMID 26186194, 28514442, 33961781]; CAPZA2 (IntAct/BioGRID) [PMID 26496610]; CCDC61 (IntAct) [PMID 31789463]; CDKN1A (IntAct/BioGRID) [PMID 30833792]; CFTR (IntAct) [PMID 31324722, 36012204]; CGAS (BioGRID) [PMID 30471916]; CIZ1 (BioGRID) [PMID 33961781]; CORO6 (IntAct/BioGRID) [PMID 28514442, 33961781]; CTTN (IntAct) [PMID 28877994]; DNAJC5 (BioGRID) [PMID 33957083]; DPP4 (BioGRID) [PMID 34709727]; DSCR9 (IntAct) [PMID 35914814]; DYRK1A (BioGRID) [PMID 30979931]; DYRK2 (BioGRID) [PMID 31815665]; ECPAS (BioGRID) [PMID 35271311]; EGFR (IntAct/BioGRID) [PMID 35384245].
TRIOBP interacts with EIF3K (BioGRID) [PMID 35271311]; ELAVL1 (BioGRID) [PMID 19322201]; ENTHD1 (BioGRID) [PMID 33961781]; EPB41L5 (BioGRID) [PMID 33961781]; EPHA1 (IntAct/BioGRID) [PMID 35384245]; ERLEC1 (BioGRID) [PMID 33961781]; ESR1 (IntAct/BioGRID) [PMID 31527615]; ESR2 (BioGRID) [PMID 29509190]; EZR (IntAct/BioGRID) [PMID 29568061]; FBXW11 (BioGRID) [PMID 25900982]; FGFR1 (IntAct/BioGRID) [PMID 35384245]; FGFR2 (IntAct/BioGRID) [PMID 35384245]; FGFR4 (IntAct/BioGRID) [PMID 35384245]; FXR1 (IntAct/BioGRID) [PMID 21653829, 33961781]; FXR2 (IntAct/BioGRID) [PMID 21653829]; FYTTD1 (IntAct/BioGRID) [PMID 26186194, 28514442]; GAGE5 (BioGRID) [PMID 33961781]; GSK3B (BioGRID) [PMID 31815665]; GTF2H1 (BioGRID) [PMID 21988832]; HAUS2 (IntAct/BioGRID) [PMID 26496610]; HECTD3 (BioGRID) [PMID 18194665]; HNRNPL (BioGRID) [PMID 28611215]; IKBKG (BioGRID) [PMID 21988832]; INSYN1 (BioGRID) [PMID 33961781]; IQGAP1 (IntAct/BioGRID) [PMID 26496610].
TRIOBP interacts with JPH4 (IntAct/BioGRID) [PMID 28514442, 33961781]; KCNH2 (BioGRID) [PMID 29507111]; KIAA1328 (BioGRID) [PMID 33961781]; KIF14 (BioGRID) [PMID 31586073]; KIF2A (IntAct/BioGRID) [PMID 26496610]; KLHDC2 (BioGRID) [PMID 33961781]; KXD1 (BioGRID) [PMID 33961781]; L1TD1 (IntAct/BioGRID) [PMID 26496610]; LAMP1 (IntAct/BioGRID) [PMID 29568061]; LCOR (IntAct) [PMID 35914814]; MCC (BioGRID) [PMID 33961781]; MCMBP (BioGRID) [PMID 33961781]; MOB3A (BioGRID) [PMID 35831314]; MPRIP (BioGRID) [PMID 33961781]; MYH9 (IntAct/BioGRID) [PMID 26496610]; MYO18A (IntAct/BioGRID) [PMID 26496610]; MYO1C (IntAct/BioGRID) [PMID 26496610]; NAPA (IntAct) [PMID 28877994]; NAPG (IntAct) [PMID 28877994]; NDEL1 (IntAct/BioGRID) [PMID 28514442, 31815665, 33961781]; NEDD9 (IntAct) [PMID 20360068]; NRP1 (BioGRID) [PMID 34709727]; NTRK2 (IntAct/BioGRID) [PMID 35384245]; NUAK1 (IntAct/BioGRID) [PMID 32707033]; NUAK2 (IntAct/BioGRID) [PMID 32707033].
TRIOBP interacts with PACSIN1 (IntAct/BioGRID) [PMID 28514442, 33961781]; PACSIN2 (BioGRID) [PMID 33961781, 35271311]; PACSIN3 (BioGRID) [PMID 33961781, 35271311]; PCM1 (BioGRID/HPRD) [PMID 16189514, 34079125]; PCNA (IntAct) [PMID 26030842]; PHGDH (IntAct) [PMID 28877994]; PLEKHA7 (IntAct) [PMID 28877994]; PLK1 (BioGRID) [PMID 22820163]; POLR1C (BioGRID) [PMID 21988832]; POLR2F (IntAct/BioGRID) [PMID 26496610]; PPP1CA (BioGRID) [PMID 29669786]; PPP1CB (IntAct/BioGRID) [PMID 26496610, 27880917, 28330616]; PPP1CC (BioGRID) [PMID 30344098]; PPP1R12A (IntAct/BioGRID) [PMID 28330616]; PRKN (BioGRID) [PMID 35509820]; PSMC3 (BioGRID) [PMID 33961781]; PTOV1 (BioGRID) [PMID 33961781]; RABEPK (BioGRID) [PMID 33961781]; RAC1 (BioGRID) [PMID 31871319]; RAC3 (BioGRID) [PMID 31871319]; RAI14 (BioGRID) [PMID 26344197, 33961781]; RDH13 (BioGRID) [PMID 33961781]; RET (BioGRID) [PMID 34079125]; RHOB (BioGRID) [PMID 31871319]; RHOD (BioGRID) [PMID 31871319].
TRIOBP interacts with RHOF (BioGRID) [PMID 31871319]; RHOG (BioGRID) [PMID 31871319]; RHOH (BioGRID) [PMID 31871319]; RHOQ (BioGRID) [PMID 31871319]; RHOU (BioGRID) [PMID 31871319]; RILP (BioGRID) [PMID 33961781]; RND3 (BioGRID) [PMID 31871319]; RPN1 (IntAct) [PMID 28877994]; RPRD1B (IntAct) [PMID 28877994]; RPSA (IntAct) [PMID 28877994]; RRBP1 (IntAct) [PMID 28877994]; RSPRY1 (IntAct) [PMID 28877994]; SAFB (IntAct) [PMID 28877994]; SCARB2 (IntAct/BioGRID) [PMID 30833792]; SDC4 (IntAct) [PMID 28877994]; SEC13 (IntAct) [PMID 28877994]; SEC23A (IntAct) [PMID 28877994]; SEC23B (IntAct) [PMID 28877994]; SEC24C (IntAct) [PMID 28877994]; SEH1L (IntAct) [PMID 28877994]; SEMA7A (IntAct) [PMID 28877994]; SEPHS1 (IntAct) [PMID 28877994]; SEPTIN2 (IntAct) [PMID 28877994]; SEPTIN7 (IntAct) [PMID 28877994]; SERPINH1 (IntAct) [PMID 28877994].
TRIOBP interacts with SET (IntAct) [PMID 28877994]; SETD1A (IntAct) [PMID 28877994]; SF1 (IntAct) [PMID 28877994]; SFPQ (IntAct) [PMID 28877994]; SGF29 (IntAct) [PMID 28877994]; SGTA (IntAct) [PMID 28877994]; SH3GL1 (IntAct) [PMID 28877994]; SH3KBP1 (IntAct) [PMID 28877994]; SHKBP1 (IntAct) [PMID 28877994]; SIPA1L3 (IntAct) [PMID 28877994]; SKAP2 (BioGRID) [PMID 33961781]; SLBP (IntAct) [PMID 28877994]; SLITRK2 (BioGRID) [PMID 33961781]; SMN1 (IntAct) [PMID 28877994]; SMN2 (IntAct) [PMID 28877994]; SMTN (IntAct) [PMID 28877994]; SNRNP70 (IntAct) [PMID 28877994]; SNW1 (IntAct) [PMID 28877994]; SNX9 (IntAct) [PMID 28877994]; SORBS1 (IntAct) [PMID 28877994]; SORBS2 (IntAct) [PMID 28877994]; SORT1 (IntAct/BioGRID) [PMID 26496610]; SOX2 (BioGRID) [PMID 34732716]; SPINT1 (IntAct) [PMID 28877994]; SPTAN1 (IntAct) [PMID 28877994].
TRIOBP interacts with SPTBN1 (IntAct) [PMID 28877994]; SQSTM1 (IntAct) [PMID 28877994]; SRC (IntAct) [PMID 28877994]; SRRM2 (IntAct) [PMID 28877994]; SRRT (IntAct) [PMID 28877994]; SRXN1 (BioGRID) [PMID 33961781]; SSR1 (IntAct) [PMID 28877994]; STAU1 (BioGRID) [PMID 36232890]; STOML2 (IntAct) [PMID 28877994]; STON2 (IntAct) [PMID 28877994]; SYNCRIP (IntAct/BioGRID) [PMID 26496610]; TERF1 (IntAct) [PMID 17629495]; THAP8 (BioGRID) [PMID 33961781]; TMEM132A (IntAct/BioGRID) [PMID 26496610]; TNNT1 (BioGRID) [PMID 33961781]; TSC1 (IntAct/BioGRID) [PMID 21653829]; TTC19 (BioGRID) [PMID 33961781]; UACA (BioGRID) [PMID 33961781]; VAPA (IntAct/BioGRID) [PMID 28514442, 33961781]; VAPB (IntAct/BioGRID) [PMID 28514442, 33961781]; VIM (IntAct/BioGRID/HPRD) [PMID 16169070]; VMP1 (IntAct/BioGRID) [PMID 30833792]; VPS33A (BioGRID) [PMID 29778605]; VTN (IntAct/BioGRID) [PMID 28514442, 33961781]; WDR77 (BioGRID) [PMID 28977470].
TRIOBP interacts with WHAMMP3 (BioGRID) [PMID 33961781]; YAP1 (BioGRID) [PMID 30472188]; ZBTB18 (IntAct) [PMID 35800763].